Organism: Homo sapiens
Source: Probes & Drugs

Targets (4):
- CYP2C19 (cytochrome P450 family 2 subfamily C member 19): biochemical pActivity 6.45
- HTT (huntingtin): biochemical pActivity 4.55
- CYP3A4 (cytochrome P450 family 3 subfamily A member 4): biochemical pActivity 5.3
- FTL (ferritin light chain): biochemical pActivity 4.5

Compound: PD228885
